microRNA set: mir-3099
Organism: Rattus norvegicus
Source: miEAA, miRBase Family precursor

microRNAs (1):
rno-mir-3099
